RHOXF1 (Rhox homeobox family member 1)
Homo sapiens, ChEA3 tissue library, all tissues

Content: genes co-expressed with the factor in samples of this tissue

Co-expressed genes (300):
IFNL4 HTR1E H2BW2 SEC13P1 RSL24D1P6 ZPBP RP11-365O16.1 RPL23AP36 NDUFB1P2 ANKRD31 ZNF311 STK31 SPAG11B TRIM50 TMEM240 RP1-4G17.5 ARL4D TDRP TMSB4XP4 RP11-478C6.2 SLC22A15 FBXO31 OR2T32P DDX4 NICOL1
PCDHA12 NUFIP1P1 AC006994.1 SLC25A31 NUFIP1 SCRT1 UNCX VSTM4 AMHR2 TBCC INSL3 COX8C ROBO3 DAO MAGEB2 TAS2R50 PIWIL4 NR2F6 CHST8 CTD-3105H18.4 RSPO3 RBBP7 HOMER2P2 C19orf84 ANKAR
GJD2 MED28P8 TDRD9 KRT18P51 MIEF2 CRY2 LNX1 SUN1 MAGEB16 AC087163.2 ERC2 INCA1 ARMCX2 ZNF83 FITM2 ANHX ZCWPW1 JHY RP3-425C14.6 CPLANE2 DRC11 SDAD1P1 FTLP14 UBA52P8 AC002310.11
FIMP1 C5orf47 FNDC11 RBMS1P1 NUTM1 OR7E154P LYSMD2 CTD-2021A8.2 LMBR1L CTC-412M14.5 WDR64 NALF2 IFI27L1 DMRTC2 ZZZ3 TTC12 TEX11 HDGFL1 GMFB FOXL2 FNDC5 RBM46 HUS1 SEC24A TMEM163
DCAF12L1 TLE1P1 SPATA22 ANKRD7 C12orf71 CTBP2P8 BAHD1 MAP7D2 SPAG8 CITED1 HSF2 RASA2 ARHGAP20 FHP1 RP11-709A23.2 PLA2G4B CARD14 PNPT1P1 RP11-715I4.1 UBE2I NHLH1 MAJIN IGHJ1 DAZL ZNF75BP
ZBTB2 ODAM LHX2 MAEL SRPK2P1 HOXA7 MORN1 NACAD AC007365.4 MTCO3P13 AC090774.2 DUSP22 ANKRD26P1 IP6K1 ELAVL4 DMRTB1 CNTN2 RIPK3 FTH1P16 AC016700.6 SYCE1 SPRR2F FBXL15 EMC6 NKAIN4
RNF215 AC110615.1 AC136352.2 RP11-320P11.1 GCNT1 TRBV25-1 NPIPA3 LRRIQ1 CDH12P1 CDH12P3 RP11-974F13 PODNL1 GOLGB1 RPRM MPP3 DNLZ EIF3EP1 SUPT4H1 INVS STAG3L4 USP30 IFT52 PXMP2 DCAF4L2 CCDC85A
LONRF1 ABCG8 RP11-214J9.1 RP11-307O1.1 ERG28 PNMA8A SEZ6 ZSCAN9 KCNV2 AC004381.6 RP11-289I10.2 CAPRIN2 MORC1 DDAH2 CH507-216K13.1 HMGB1P29 PFDN1 NCOA1 VPREB1 RMND1 RP11-211A18.1 FUNDC2P2 RAD51AP2 NEDD8 TMEM200C
RAB1C ACTR8 HSPH1 RTL6 YJU2B CT45A11P RP11-259P15.4 MSANTD3-TMEFF1 EOLA1 ODAD3 PDCD2L SPATA17 DUX4L37 SYCP1 CDH12P4 TAC3 CRH HMGCR KHDRBS3 TOPAZ1 IFT81 ZC2HC1C HENMT1 RSF1 DCAF4L1
RP11-95P9.1 RFX8 NAV1 RNF144A CSTF2 FATE1 CNGB1 PRR13P2 KRT222 RP11-156P1.2 ZSCAN18 BTN3A1 HFM1 AARSD1 XPOTP1 DRC5 ASIC1 ZNF784 CDC42P5 RP4-597J3.1 SMAD5 CTD-2560C21.1 ZNF541 EFCAB14 FUNDC2
MINDY3 FAM50B DLGAP4 PCDHB11 SYCP3 CASP7 KCNE2 RP11-315D16.2 GFOD1 PACC1 CDC42P3 NOC4L ACOT11 MEIKIN TDRD10 SLC6A3 KITLG ATP5MC2 WI2-89927D4.1 ACBD6 SMC1B GNG8 LAIR1 SPO11 RP9
ARHGEF26 ARFGAP3 ZDHHC11B DLL3 IL11RA CTD-2535L24.2 KLHL26 NAGA SPINK2 EGFL8 DPPA2 SHROOM4 LLNLF-187D8.1 UBE2E2 RP11-213G2.3 DENND6B LRRC73 ATP6V1E1 ATP5PBP6 CHEK2P2 BSCL2 CLP1 TEX12 RLF CDRT15P14
